Organism: Homo sapiens
Source: GTRD 20.06 (part 1 of 2)
Method: at least one ChIP-seq meta-cluster of the factor in the promoter, -1000 to +100 bp from the transcription start site

Bound genes (3241):
AAMP, ABCA15P, ABCA17P, ABCA3, ABCA6, ABCB10, ABCB9, ABHD11, ABHD13, ABHD14A, ABHD14A-ACY1, ABHD14B, ABHD3, ABI2, ABL1, ABR, ABT1, AC001226.1, AC004053.1, AC004839.2, AC005332.4, AC005537.1, AC005540.1, AC005757.1, AC006146.1,
AC006238.1, AC006450.1, AC006460.1, AC006581.1, AC007250.1, AC007610.2, AC007881.2, AC007923.4, AC007991.2, AC008149.1, AC008280.3, AC008507.2, AC008738.1, AC008808.2, AC009086.2, AC009126.1, AC009570.1, AC009686.1, AC009961.1, AC010333.3, AC010542.2, AC010761.6, AC010883.1, AC011445.2, AC011450.1,
AC011466.3, AC011468.5, AC011840.3, AC012213.4, AC013726.1, AC015795.1, AC015813.1, AC016405.2, AC018761.2, AC018761.3, AC020659.2, AC020910.5, AC022146.2, AC022509.4, AC022726.1, AC022762.2, AC022784.6, AC023389.1, AC023906.3, AC025031.4, AC025262.1, AC026333.3, AC026458.2, AC067817.1, AC068196.1,
AC069148.1, AC069209.1, AC073896.4, AC074050.2, AC076968.1, AC078802.1, AC079171.1, AC079610.1, AC083900.1, AC084809.1, AC087500.2, AC087623.2, AC087623.3, AC090164.3, AC090506.1, AC090607.5, AC090970.2, AC091271.1, AC092336.1, AC092422.1, AC093503.2, AC093512.1, AC100793.2, AC100830.2, AC104389.5,
AC104506.1, AC104695.4, AC107074.1, AC108136.1, AC108693.2, AC114956.1, AC120024.1, AC122688.2, AC127024.2, AC127459.1, AC132872.2, AC135012.1, AC135371.1, AC135782.3, AC136475.5, AC136475.7, AC138123.1, AC142472.1, AC211433.2, AC245014.1, AC246785.3, ACAA2, ACADM, ACBD4, ACBD5,
ACKR3, ACOT7, ACOT8, ACOT9, ACOXL, ACP6, ACSL1, ACSM3, ACSS1, ACTL6A, ACTMAP, ACTN1, ACTN1-DT, ACTR1B, ACTR2, ACVR2B-AS1, ADA2, ADAM10, ADAM15, ADAM28, ADAMTS13, ADAMTS7P4, ADCY7, ADGRA3, ADGRD1,
ADGRE5, ADGRF3, ADGRL1, AF111167.1, AF213884.3, AFF3, AFMID, AGBL2, AGBL5, AGFG1, AGFG2, AGPAT1, AHCYL1, AHCYL2, AHI1, AHR, AHSA2P, AIG1, AIP, AJ009632.2, AJUBA, AK2, AK4, AKAP11, AKAP13,
AKAP2, AKAP7, AKAP8L, AKIP1, AKIRIN2, AKR1B15, AL008718.2, AL009181.1, AL023806.1, AL031123.2, AL078612.1, AL121845.4, AL132801.1, AL133551.1, AL135818.1, AL136115.1, AL136146.2, AL137026.1, AL137779.1, AL137802.2, AL138831.1, AL139099.4, AL157904.1, AL158207.2, AL158211.3,
AL158817.1, AL160291.1, AL161729.2, AL161756.1, AL161937.1, AL353708.1, AL355076.2, AL355297.3, AL355803.1, AL356488.2, AL357314.1, AL358933.1, AL359979.1, AL390066.1, AL391069.3, AL391863.2, AL392046.1, AL450344.3, AL450468.2, AL592071.1, AL645608.1, AL645939.4, AL672277.1, ALAS1, ALDH1A2,
ALDH5A1, ALDOA, ALG13, ALG8, ALG9, ALKBH6, ALOX5AP, ALPK1, AMMECR1, AMMECR1L, AMN1, AMPD2, AMPD3, ANAPC16, ANAPC5, ANAPC7, ANGPTL6, ANKLE2, ANKRD11, ANKRD13C, ANKRD13C-DT, ANKRD16, ANKRD20A5P, ANKRD24, ANKRD29,
ANKRD33BP1, ANKRD36, ANKRD37, ANKRD42, ANKRD42-DT, ANKRD52, ANKRD53, ANKRD55-AS1, ANO6, ANP32E, ANXA11, ANXA3, ANXA4, ANXA6, ANXA7, AP000769.2, AP000786.1, AP000936.1, AP001178.1, AP001180.2, AP001189.4, AP001189.5, AP001267.2, AP001432.1, AP002770.1,
AP002856.3, AP003472.2, AP005264.4, AP005432.2, AP1G1, AP1S3, AP2A2, AP3B1, AP3M2, AP3S2, AP4B1, AP4M1, APBA3, APBB1, APEX1, APH1A, APOBEC3B, APOOL, APPBP2, APPL1, APTX, ARAP1, ARAP2-AS1, ARB2A, ARF3,
ARF5, ARF6, ARGLU1, ARHGAP1, ARHGAP22, ARHGAP25, ARHGAP26, ARHGAP27, ARHGAP27P1-BPTFP1-KPNA2P3, ARHGAP30, ARHGAP31-AS1, ARHGAP4, ARHGAP42-AS1, ARHGAP5, ARHGAP9, ARHGDIB, ARHGEF1, ARHGEF11, ARHGEF17, ARHGEF9, ARID1A, ARID1B, ARID2, ARID5A, ARIH1,
ARK2N, ARL11, ARL16, ARL5B, ARL6IP5, ARMC10, ARMCX5, ARMCX5-GPRASP2, ARMH1, ARPP19, ARRB2, ARRDC2, ART3, ASAH1, ASAH2B, ASAP1, ASB1, ASCC1, ASH2L, ASIC1, ASNS, ASPH, ASPHD2, ASXL1, ATAD1,
ATAD2, ATE1, ATF6, ATF6-DT, ATF7IP, ATG16L2, ATG5, ATIC, ATM, ATN1, ATOSA, ATOSB, ATOX1, ATP13A4, ATP1B1, ATP2B4, ATP2C1, ATP5F1B, ATP5MC1, ATP5MC2, ATP6AP1, ATP6AP1-DT, ATP6V0A1, ATP6V0A2, ATP6V1A,
ATP6V1E1, ATP6V1E2, ATP6V1G2, ATP6V1G2-DDX39B, ATP8B1-AS1, ATP9B, ATXN1L, ATXN2, AUP1, AURKA, AUTS2, AZIN1, B3GALT9, B3GNT2, B3GNT7, B4GALT6, BAALC, BACC1, BAG1, BAIAP2L1, BANK1, BATF, BATF2, BATF3, BAZ1A,
BBX, BCAN-AS2, BCAP29, BCDIN3D-AS1, BCKDK, BCL2, BCL2A1, BCL2L13, BCL2L2, BCL2L2-PABPN1, BCL3, BCL7B, BCL9L, BCR, BEND6, BFSP2, BHLHE22-AS1, BHLHE40, BIRC2, BIRC3, BMF, BMP2K, BNIP3L, BNIP5, BOD1,
BOD1L1, BORCS7, BPHL, BRAF, BRCA2, BRD2, BRD3, BRPF1, BRPF3, BRWD1, BRWD3, BSG, BTBD19, BTBD2, BTK, BTN2A3P, BUB1, BX284668.6, BZW1, BZW1-AS1, C12orf42, C12orf60, C14orf93, C16orf54, C17orf58,
C1R, C1RL, C21orf91, C22orf46P, C2CD5, C2orf92, C3, C3AR1, C3orf86P, C5orf15, C5orf34, C8orf44, C8orf58, CA13, CA2, CAB39L, CABP1, CACNA1D, CALCB, CALCOCO2, CALM2, CAMK2D, CAMK4, CAMSAP2, CAMTA1,
CAPN1, CAPN1-AS1, CAPN14, CAPRIN2, CAPS2, CAPZA1, CARD16, CARD8, CARHSP1, CARHSP1-DT, CARMIL2, CARS1, CASC11, CASP1, CASP3, CASP8, CASP9, CASTOR1, CASTOR3P, CBFB, CBLL1, CBX3, CCDC106, CCDC107, CCDC12,
CCDC14, CCDC28B, CCDC32, CCDC47, CCDC57, CCDC6, CCDC7, CCDC77, CCDC88A, CCDC88C, CCL15, CCL17, CCL22, CCL3, CCL3-AS1, CCL3L3, CCL4L2, CCL5, CCNB1IP1, CCNE2, CCNI, CCR1, CCR5, CCT3, CCT6A,
CD101, CD160, CD1D, CD22, CD226, CD244, CD28, CD2BP2, CD300A, CD34, CD36, CD37, CD4, CD40, CD48, CD55, CD58, CD70, CD72, CD74, CD79A, CD86, CD99P1, CDC20, CDC34,
CDC42BPB, CDC42EP3, CDC50A, CDC73, CDCA2, CDCA3, CDCA7, CDH17, CDIP1, CDK1, CDK17, CDK2, CDK9, CDKL1, CDKL3, CDR2, CEACAM1, CELF6, CENPT, CENPU, CEP128, CEP170, CEP350, CEPT1, CERT1,
CES1, CETN3, CETN3-AS1, CFAP276, CFAP69, CFAP69P1, CFDP1, CFL1P1, CFL2, CFLAR, CFLAR-AS1, CFP, CGAS, CHAF1A, CHCHD3, CHD1, CHD2, CHD9, CHD9NB, CHFR, CHIT1, CHMP5, CHRNA1, CHST11, CHST12,
CHSY1, CIC, CIITA, CIMAP1C, CISD2, CISD3, CIZ1, CLASP1, CLDN14, CLDN14-AS1, CLDND2, CLEC16A, CLEC17A, CLEC2D, CLEC7A, CLECL1P, CLIC1, CLIC4, CLP1, CLTC, CMC1, CMC2, CMPK2, CNDP2, CNN2,
CNNM2, CNOT12, CNOT2, CNOT9, CNPPD1, COA1, COASY, COL1A1, COL4A2-AS2, COMMD3, COMMD3-BMI1, COMMD4, COMMD6, CORO6, COX16, COX7CP3, COX8A, CPEB4, CPLANE2, CPLX1, CPNE5, CRACR2B, CREB3, CRELD1, CREM,
CRKL, CRLF2, CRLS1, CROCCP3, CRYL1, CSF2RB, CSHL1, CSK, CSNK1D, CSNK1G3, CSRP2, CST3, CSTF1, CSTF2T, CTC1, CTDSPL2, CTH, CTNNA1, CTNNB1, CTNND1, CTR9, CTSS, CTTNBP2, CUEDC1, CUL2,
CUL4B, CUL5, CUL7, CWF19L1, CXCR3, CXXC4, CYB561A3, CYB5R5, CYFIP2, CYLD, CYP51A1-AS1, CYRIA, DAAM1, DAB1, DAG1, DANCR, DAPP1, DARS1, DARS1-AS1, DBNDD1, DCAF13, DCAKD, DCLRE1B, DCUN1D3, DDHD1,
DDI2, DDIT4-AS1, DDR2, DDX23, DDX24, DDX3X, DDX42, DDX59, DDX60, DEF8, DEGS1, DENND2B, DENND3-AS1, DENND4A, DENND4B, DENND4C, DENND5A, DEPDC5, DEPP1, DEPTOR, DESI1, DGCR8, DGKA, DGKD, DGKG,
DGKZ, DHRS13, DHRS4-AS1, DHRS4L2, DHTKD1, DHX33, DHX38, DIAPH1, DICER1, DIMT1, DIO2, DLG3, DLGAP1-AS5, DLGAP4, DLST, DMGDH, DNAH14, DNAI4, DNAJA1, DNAJB12, DNAJB2, DNAJB6, DNAJC16, DNAJC19, DNAJC2,
DNASE2, DNM1, DNM2, DNMT3A, DNPEP, DNPEP-AS1, DNPH1, DOC2A, DOCK10, DOCK2, DOCK7, DOCK7-DT, DPAGT1, DPP4, DPP6, DR1, DRAM1, DRAM2, DRC8, DST, DTL, DTNA, DTWD1, DTX3L, DUSP15,
DUSP16, DUSP22, DUSP23, DXO, DYM, DYNC2I2, DYNLRB1, DYNLT1, DYRK3, DYRK3-AS1, DYRK4, DZANK1, E2F3, EBAG9, EBF1, ECD, ECHDC1, ECHS1, ECT2, EED, EEF1A1P23, EEF1AKMT3, EEF2KMT, EEIG2, EFCAB5,
EFCAB6, EFCAB6-DT, EFNA3, EFNA5, EGLN2, EGR3, EHBP1, EHBP1L1, EHD1, EHMT1, EI24, EID2, EIF1B, EIF2AK3, EIF2AK3-DT, EIF2AK4, EIF2S3, EIF3F, EIF3J-DT, EIF4A3, EIF4ENIF1, ELAC1, ELAPOR1, ELK4, ELMO1,
ELMO2, ELOVL5, ELOVL6, EMC4, EMILIN2, EML2, EMP3, EMSY, EMSY-DT, EMX1, ENC1, ENDOD1, ENDOV, ENO1, ENO1-AS1, ENO3, ENSG00000004866, ENSG00000122043, ENSG00000141858, ENSG00000141979, ENSG00000165121, ENSG00000166272, ENSG00000170919, ENSG00000171570, ENSG00000171714,
ENSG00000174840, ENSG00000178636, ENSG00000181222, ENSG00000182109, ENSG00000186448, ENSG00000187534, ENSG00000188002, ENSG00000196301, ENSG00000198106, ENSG00000200488, ENSG00000203441, ENSG00000203709, ENSG00000203761, ENSG00000204055, ENSG00000204709, ENSG00000205534, ENSG00000213016, ENSG00000213297, ENSG00000213904, ENSG00000214264, ENSG00000214534, ENSG00000214900, ENSG00000215790, ENSG00000217801, ENSG00000218018,
ENSG00000220204, ENSG00000223282, ENSG00000223745, ENSG00000223804, ENSG00000223935, ENSG00000224616, ENSG00000225506, ENSG00000225642, ENSG00000225760, ENSG00000225885, ENSG00000226067, ENSG00000226441, ENSG00000226853, ENSG00000226864, ENSG00000226905, ENSG00000226942, ENSG00000226944, ENSG00000227036, ENSG00000227486, ENSG00000227492, ENSG00000227508, ENSG00000227925, ENSG00000227946, ENSG00000227959, ENSG00000228043,
ENSG00000228242, ENSG00000228262, ENSG00000228404, ENSG00000228737, ENSG00000228816, ENSG00000229097, ENSG00000229228, ENSG00000229582, ENSG00000230438, ENSG00000230530, ENSG00000231154, ENSG00000231265, ENSG00000231381, ENSG00000231471, ENSG00000231544, ENSG00000231793, ENSG00000231978, ENSG00000232162, ENSG00000232912, ENSG00000233327, ENSG00000233509, ENSG00000233547, ENSG00000233626, ENSG00000233720, ENSG00000233825,
ENSG00000233937, ENSG00000234174, ENSG00000234350, ENSG00000234626, ENSG00000234663, ENSG00000235042, ENSG00000235088, ENSG00000235189, ENSG00000235636, ENSG00000235790, ENSG00000236008, ENSG00000236269, ENSG00000236318, ENSG00000236591, ENSG00000236930, ENSG00000237298, ENSG00000237945, ENSG00000238018, ENSG00000238094, ENSG00000240535, ENSG00000242244, ENSG00000242444, ENSG00000244286, ENSG00000244513, ENSG00000244573,
ENSG00000244619, ENSG00000244879, ENSG00000245322, ENSG00000245750, ENSG00000246889, ENSG00000248101, ENSG00000248249, ENSG00000248537, ENSG00000248587, ENSG00000248993, ENSG00000249069, ENSG00000249189, ENSG00000249372, ENSG00000249572, ENSG00000249673, ENSG00000249846, ENSG00000250264, ENSG00000250562, ENSG00000250654, ENSG00000250900, ENSG00000251187, ENSG00000251317, ENSG00000251435, ENSG00000252139, ENSG00000252719,
ENSG00000253133, ENSG00000253269, ENSG00000253364, ENSG00000253535, ENSG00000253549, ENSG00000253669, ENSG00000253981, ENSG00000254240, ENSG00000254638, ENSG00000254699, ENSG00000254732, ENSG00000255045, ENSG00000255104, ENSG00000255144, ENSG00000255439, ENSG00000255568, ENSG00000255760, ENSG00000255921, ENSG00000256100, ENSG00000256128, ENSG00000256206, ENSG00000256407, ENSG00000256837, ENSG00000257135, ENSG00000257336,
ENSG00000257514, ENSG00000257953, ENSG00000258256, ENSG00000258404, ENSG00000258457, ENSG00000258623, ENSG00000258677, ENSG00000259003, ENSG00000259132, ENSG00000259349, ENSG00000259375, ENSG00000259595, ENSG00000259687, ENSG00000259709, ENSG00000259747, ENSG00000259953, ENSG00000260031, ENSG00000260219, ENSG00000260352, ENSG00000260479, ENSG00000260565, ENSG00000260742, ENSG00000260778, ENSG00000261067, ENSG00000261717,
ENSG00000262099, ENSG00000262810, ENSG00000263862, ENSG00000263884, ENSG00000264031, ENSG00000264300, ENSG00000264538, ENSG00000264860, ENSG00000264920, ENSG00000265118, ENSG00000265342, ENSG00000265469, ENSG00000267001, ENSG00000267140, ENSG00000267174, ENSG00000267179, ENSG00000267299, ENSG00000267321, ENSG00000267322, ENSG00000267385, ENSG00000267484, ENSG00000267532, ENSG00000267583, ENSG00000267591, ENSG00000267676,
ENSG00000267699, ENSG00000268107, ENSG00000268186, ENSG00000268267, ENSG00000268364, ENSG00000268858, ENSG00000269243, ENSG00000269403, ENSG00000269961, ENSG00000270024, ENSG00000270269, ENSG00000270299, ENSG00000270316, ENSG00000270344, ENSG00000270753, ENSG00000270917, ENSG00000271119, ENSG00000271741, ENSG00000272647, ENSG00000272752, ENSG00000272762, ENSG00000272822, ENSG00000272869, ENSG00000273025, ENSG00000273155,
ENSG00000273269, ENSG00000273272, ENSG00000273341, ENSG00000273345, ENSG00000273654, ENSG00000273724, ENSG00000273860, ENSG00000274020, ENSG00000274212, ENSG00000274430, ENSG00000275033, ENSG00000275254, ENSG00000275625, ENSG00000276100, ENSG00000276208, ENSG00000276664, ENSG00000276718, ENSG00000276784, ENSG00000276991, ENSG00000277072, ENSG00000277108, ENSG00000277324, ENSG00000277465, ENSG00000277511, ENSG00000277718,
ENSG00000277752, ENSG00000277755, ENSG00000278041, ENSG00000278050, ENSG00000278144, ENSG00000278813, ENSG00000278896, ENSG00000278982, ENSG00000279022, ENSG00000279250, ENSG00000279259, ENSG00000279368, ENSG00000279431, ENSG00000279591, ENSG00000279605, ENSG00000279631, ENSG00000279641, ENSG00000279775, ENSG00000279821, ENSG00000279865, ENSG00000280129, ENSG00000280132, ENSG00000280161, ENSG00000280177, ENSG00000280194,
ENSG00000280277, ENSG00000280304, ENSG00000280326, ENSG00000280530, ENSG00000280734, ENSG00000280778, ENSG00000280852, ENSG00000280893, ENSG00000280987, ENSG00000281741, ENSG00000283138, ENSG00000283233, ENSG00000283321, ENSG00000283515, ENSG00000283549, ENTPD3-AS1, EOGT, EOLA1, EOLA1-DT, EOLA2, EOLA2-DT, EOMES, EP300-AS1, EPB41L4A, EPB41L4B,
EPCIP-AS1, EPDR1, EPHB1, EPN2-AS1, ERAL1, ERAP2, ERBIN, ERCC1, ERCC6L2, ERCC6L2-AS1, ERI2, ERICH3, ERICH6, ERICH6-AS1, ERLN, ERMAP, ERN1, ESPNL, ESR2, ESRRA, ETFB, ETS1-AS1, ETV5, ETV6, EVA1A-AS,
EVI2A, EVL, EXOSC3, EXOSC4, EXTL2, EYA2, EZR, F2RL3, FAAP20, FABP5P5, FADS1, FAM111A, FAM117B, FAM120AOS, FAM135A-AS1, FAM149B1, FAM162A, FAM21EP, FAM227B, FAM234A, FAM27B, FAM47E, FAM86GP, FAM86HP, FAM8A1,
FAN1, FANCA, FANCL, FANCM, FASTKD1, FASTKD4, FASTKD5, FAT2, FBH1, FBN1, FBN1-DT, FBXL13, FBXL19, FBXL3, FBXL5, FBXO34, FBXO34-AS1, FBXO36, FBXO4, FBXO43, FBXW11, FBXW2, FCMR, FCRLA, FCSK,
FDXR, FEM1C, FGFR1, FGFR1OP2, FGGY, FGR, FH, FHIT, FHL1P1, FHOD3, FICD, FIZ1, FKBP3, FKBP7, FLJ13224, FN1, FNDC3A, FNDC3B, FNTA, FNTB, FOXJ3, FOXRED1, FPGS, FRA10AC1, FRMD4B,
FRS2, FRYL, FSCN3, FSD1L, FSD2, FTCDNL1, FTO, FUS, FUT4, FXYD2, FYN, FYTTD1, G6PD, GAB1, GAB2, GABARAP, GABBR1, GABBR2, GABPB1, GADD45B, GALC, GALNT2, GALNT4, GALNT7, GAN,
GAS7, GATAD1, GBP4, GCC1, GCNT1, GCSAM, GDA, GDF11, GEMIN8, GET4, GFI1, GFM1, GGA1, GH1, GHR, GHRL, GID8, GIMAP2, GLDC, GLIPR1, GLT1D1, GLYATL1-AS1, GM2A, GMDS, GNA13,
GNA15-DT, GNAS, GNB2, GNB5, GNG10, GNG2, GNG5, GNL3, GNLY, GNPDA1, GNS, GORASP1, GPATCH3, GPCPD1, GPR107, GPR141, GPR146, GPR155, GPR161, GPR171, GPR55, GPR84, GPRC5C, GPSM3, GRAMD1B,
GRAMD2B, GRAP2, GRB2, GRB7, GRINA, GRK3, GRK6, GSAP, GSDMD, GSE1, GSTA4, GSTCD, GSTO1, GSTP1, GTF2A1, GTF2A2, GTF2E2, GTF2F2, GTF2H1, GTF2H2C, GTF2H4, GTPBP1, GUSB, GYPC, GYS1,
GZMOP, H2AC12, H2AZ1, H3-3B, H3C6, H4C11, H4C16, H4C2, H4C3, H4C4, H4C5, H4C8, H6PD, HAR1B, HBP1, HBS1L, HCCS, HCCS-DT, HCG18, HCG27, HCP5, HDAC5, HDAC8, HDAC9, HDHD5-AS1,
HDLBP, HEATR1, HECTD1, HELLS, HELZ, HELZ2, HEMK1, HEPH, HERC1, HERC5, HERC6, HERPUD1, HESX1, HEXIM1, HFE, HGS, HIBCH, HID1, HIKESHI, HIPK3, HIVEP3, HLA-A, HLA-DMA, HLA-DMB, HLA-DQB1,
HLA-DRB1, HLA-F, HMBOX1, HMGB1, HMGB3P27, HNF1B, HNF4G, HNRNPA1, HNRNPA1P49, HNRNPA2B1, HNRNPA3, HNRNPF, HNRNPK, HNRNPLL, HNRNPUL1, HOMER2, HOMEZ, HOOK2, HPS5, HPS6, HSD11B1-AS1, HSD17B11, HSF4, HSPA1A, HSPA8

Factor: IKZF2 (IKAROS family zinc finger 2)
